# Downstream signaling of activated FGFR4

Organism: Homo sapiens
Source: Harmonizome dataset Reactome Pathways 2024
Set type: pathway
Association: protein-pathway associations from curated pathways
Measurement: association by literature curation

Genes (27):
- FGF23 (fibroblast growth factor 23)
- FGF1 (fibroblast growth factor 1)
- SHC1 (SHC adaptor protein 1)
- FGF4 (fibroblast growth factor 4)
- FGF16 (fibroblast growth factor 16)
- FGF9 (fibroblast growth factor 9)
- FGF20 (fibroblast growth factor 20)
- FGF18 (fibroblast growth factor 18)
- FGF2 (fibroblast growth factor 2)
- PIK3CA (phosphatidylinositol-4,5-bisphosphate 3-kinase catalytic subunit alpha)
- HRAS (HRas proto-oncogene, GTPase)
- KLB (klotho beta)
- FGF17 (fibroblast growth factor 17)
- FGF8 (fibroblast growth factor 8)
- PTPN11 (protein tyrosine phosphatase non-receptor type 11)
- SOS1 (SOS Ras/Rac guanine nucleotide exchange factor 1)
- FGF6 (fibroblast growth factor 6)
- GRB2 (growth factor receptor bound protein 2)
- FGFR4 (fibroblast growth factor receptor 4)
- KRAS (KRas proto-oncogene, GTPase)
- PIK3R1 (phosphoinositide-3-kinase regulatory subunit 1)
- GAB1 (GRB2 associated binding protein 1)
- NRAS (NRAS proto-oncogene, GTPase)
- FRS3 (fibroblast growth factor receptor substrate 3)
- FGF19 (fibroblast growth factor 19)
- PLCG1 (phospholipase C gamma 1)
- FRS2 (fibroblast growth factor receptor substrate 2)

Link: https://reactome.org/PathwayBrowser/#/R-HSA-5654716
